Relations of Homo sapiens CRIP2 in MSigDB transcription factor motif sets, through Pathway Commons

CRIP2 has its expression controlled by FOXO4; HNF1A; LEF1; MYOD1; MYOG; REPIN1; RFX1.